Organism: Homo sapiens
Source: Harmonizome dataset GO Biological Process Annotations 2025
Set type: biological process
Association: gene-biological process associations from curated gene annotations
Measurement: association by literature curation

Genes (8):
- PTF1A (pancreas associated transcription factor 1a)
- FGFR2 (fibroblast growth factor receptor 2)
- FGF10 (fibroblast growth factor 10)
- RAB26 (RAB26, member RAS oncogene family)
- IGSF3 (immunoglobulin superfamily member 3)
- SRP54 (signal recognition particle 54)
- NR5A2 (nuclear receptor subfamily 5 group A member 2)
- NKX3-1 (NK3 homeobox 1)

Set: exocrine system development
Progression of the exocrine system over time, from its formation to a mature structure. The exocrine system is a system of hormones and glands, where the glands secrete straight to a target site via ducts or tubes. The human exocrine system includes the salivary glands, sweat glands and many glands of the digestive system. (Gene Ontology, GO_0035272)
Link: http://amigo.geneontology.org/amigo/term/GO:0035272
